Organism: Caenorhabditis elegans
Source: Gene Ontology annotations
Aspect: biological process
Evidence codes: IEA electronic annotation

Genes annotated directly (2):
- noa-1 (G domain-containing protein): involved in, IEA
- ZK795.3 (Brix domain-containing protein ZK795.3): involved in, IEA

GO term: RNA folding
The process of assisting in the covalent and noncovalent assembly of single or multimeric RNAs into the correct tertiary structure.
Identifier: GO:0034337
Parent terms: is a cellular process
